leukemia cell
Homo sapiens, Harmonizome dataset TISSUES Curated Tissue Protein Expression Evidence Scores

A cancer cell of the white blood cells. Leukaemias are grouped by how quickly the disease develops (acute or chronic) as well as by the type of blood cell that is affected. (BRENDA Tissue and Enzyme Source Ontology, BTO_0001271)

Set type: tissue
Association: protein-tissue associations by integrating evidence from manual literature curation
Measurement: association by literature curation

Genes (2163):
ROBO3, MCC, NCBP2, BLOC1S3, PHYH, CCNH, SMC6, EML4, PPA2, FOXJ3, IFI16, CAPG, DNAJC8, SMARCAD1, MAFK, H4C2, SKI, MLLT3, CARMIL1, CEP43, DENND1A, ANKRD11, DNTTIP1, SAFB2, NIPAL3,
ERF, KIF13B, EPRS1, TFEB, CCNE2, SNORA25, LDHA, RAD18, MFAP1, SERBP1, ROCK1, ALS2, KPNA3, MAP4, MYCBP2, CPEB1, SUPT20H, GGA1, SNX2, DDX10, FLII, TLE4, PHKA2, TACC1, FERMT2,
CRLF3, MRPL16, COX6C, SCML2, HMGA1, PIKFYVE, LARP4B, BCR, ARHGEF7, AGFG1, BSG, SRRM2, PIAS1, TFIP11, SLC12A7, FERMT3, KPNA4, SUB1, TBC1D10B, MAPKAPK5, POLM, GPKOW, PIEZO1, PHC2, SNX29,
ARPC3, AKNA, H4C3, PTK7, RAMAC, C19orf47, FKBP5, GCSAM, HSP90AA1, PNKP, RBM38, EHBP1, DNAJA1, TDRD7, CACNA2D2, PSMD2, PGRMC2, PBRM1, MVB12A, PRMT3, SKAP1, PTPN7, MTMR3, SURF2, RBM39,
N4BP1, NCOA2, ATP13A3, CASC3, ITGA5, SSBP4, SHCBP1, IMPA1, THEMIS, EGLN1, MFF, ITPR3, CLPP, MIS18BP1, DOCK11, AFDN, PUS7, ADGRL1, MYH9, FTSJ3, COPS7B, SMN2, PHC1, POM121C, TFDP2,
NT5C, FAM133B, SNX5, ARHGAP45, PLXNB2, GATAD2A, IRAK4, SMCR8, EMC1, PALB2, RAB11FIP5, CNTNAP2, CNTN6, MPRIP, MAST2, SLC39A14, PHF21A, RAB11FIP1, SEC24B, ACLY, CHTF8, CD7, TBC1D1, HOMEZ, ETS1,
RAD23B, PARN, HIVEP2, TKT, GIGYF1, IGF2R, KLC4, RPL31, HUWE1, RCOR3, EIF2S1, SLC29A1, GPATCH8, MLST8, MTA2, SHANK3, CPSF2, SMAP2, IQSEC1, ROCK2, DDX46, HELZ, PRKACB, NONO, SYNE2,
ACACA, GATAD2B, HNRNPH3, CDCA8, CEP89, MCM6, HNRNPC, PDE4A, ARMC10, PHACTR3, COA8, IGF2BP2, NFATC2IP, SHTN1, STAG2, NT5E, CD47, NADK, NBN, HSPD1, HLTF, TBC1D10A, FAT1, PUSL1, PRRC2C,
MED12, RPLP2, DDX55, HSF1, NSRP1, EBAG9, PSMD14, EHBP1L1, TMCC1, MCM10, ECE1, INTS1, SSRP1, CAMSAP1, SLC25A46, FIP1L1, ATP8A1, ATG3, BOK, CD44, CEP131, MPHOSPH10, ELOA, PPM1D, NARS1,
NFATC2, BRWD1, NISCH, PTPRJ, SFSWAP, MIR1244-1, SF3B2, CHCHD3, CNPPD1, ILF3, SIGLEC6, TERF2IP, RBM10, DNM2, GOLGA8A, RBM23, NFIL3, HJURP, MTBP, HNRNPA1, GORASP1, MTRES1, ERCC6L, CD28, AFTPH,
SPN, REEP1, ALCAM, DEF6, CCDC88A, NAA15, SUDS3, SLC1A5, RNF169, ATP2A2, COASY, RPL18A, B2M, FAM120A, TJP2, SERPINB6, NELFE, EPB41L2, BST2, HNRNPH1, MTMR14, ARL6IP4, SRSF6, CENPT, BZW1,
PAG1, CLDN12, ACAA1, RBM3, NOB1, NACA3P, ALB, RHBDL1, ALDOA, PPP6R3, DCP2, PI4KA, PA2G4, BCL7B, GRIK5, NIN, CAB39L, NOTCH2, CARMIL2, POLR3E, CDV3, HMG20A, ATP5IF1, OSTF1, PPP1R14B,
SETX, SLC12A4, RPRD1B, DSP, CRKL, DCTN1, KANK1, MAF1, MDH2, MSL3, SLC4A7, EIF4G1, MPHOSPH6, SNX15, LTV1, LATS1, ARID3A, PURA, DGCR8, MACF1, CRAMP1, SUGP1, PTPRE, HNRNPH2, JUNB,
HYOU1, SF3B1, ARHGEF16, ITGB2, RIOK1, CEP162, PHF20, DDX54, RER1, DDX42, SCAF4, LMO7, LDB1, CEP170B, ELF4, PCYT1A, SFPQ, SUZ12, ESPL1, E4F1, EIF2S2, IFT38, ERC1, BCL11B, NUP107,
HNRNPM, CLCN6, MCM3AP, CENPV, FOXD3, IKBKB, CEP70, CD38, PGAM1, PFAS, NUP88, KLC3, SPEN, CENPC, GPHN, PDCD4, NAP1L1, ATP1B1, IKZF1, AKT1S1, ATF1, NDRG2, COL6A2, OCIAD1, CCDC85B,
BPTF, ADI1, BCL7A, PTPMT1, ARHGEF2, ATP5F1B, JAKMIP1, IRF2BPL, PTPRA, SAC3D1, RBM14, NSUN2, MAML1, OSBPL11, BRPF3, SENP5, SPTAN1, CDC37L1, F5, AEBP2, CDC40, DCAF6, PHACTR4, TJAP1, PTPN6,
CPSF6, PFKFB3, FOXC1, SLC12A6, RELB, PPP1R12C, SCAF11, POLDIP3, ARFGEF1, MYO5A, KCNAB2, RBM34, MRPL4, MPZL1, PDLIM1, JPT2, SNTB2, BAHD1, MTDH, PHIP, AKAP8, DHX16, NSFL1C, IBTK, NUF2,
SASS6, NR3C1, MAPK1, TENT4B, DENND4A, COPB2, ANKRD17, ESF1, EIF2A, HASPIN, STK4, ATAD5, CAAP1, BIRC5, KIF22, PSME3, JUND, CHAF1A, CCDC61, KPNA2, SBNO1, HDAC3, SRPK2, CIT, RFX7,
DCAF10, RNF130, CAMSAP2, MARK3, RIC1, PRR11, IER2, IK, PTPRK, NF1, MOCS2, ARFGEF2, CRIP2, RPS8, OS9, BCAP31, MED24, DNAJC5, CDCA7L, RAB8B, RYBP, LUC7L, PRPF40A, NIFK, STUB1,
RREB1, DNM1L, SLC24A1, RFX1, SMARCD2, CERK, SORBS3, NSL1, BCLAF1, ARHGDIB, EEF1B2, NDRG3, CSRP1, MRTFA, APEX2, SUPT6H, CAMK4, KDM6A, ARPP21, CD48, SLC2A4, AP2A1, CTPS1, ASF1A, CLCN7,
DSG2, RBL1, IL1RAP, NEDD4L, RBM5, CIAPIN1, DNAJC9, PSMF1, CCDC25, CLMN, ABCC1, MAGEC2, SCAF1, SLC23A2, FLNA, PRPF3, NUSAP1, NDUFV3, SBF1, JUN, DMTF1, CADM1, SEC16A, DHX36, PKN1,
ARHGAP5, KLC2, MIGA2, CREB1, DTD1, CFL1, CERT1, TCF20, OTUD5, AFF2, LMNB1, ANAPC4, CARD11, CYB561D2, ITSN2, RPS19BP1, STAG1, TFDP1, RUNX1, KISS1, SGTA, IRF2BP2, MAPT, TGS1, ABCF1,
GFPT1, THOC5, KIF23, RBM33, CLNS1A, EP300, PSMA5, RTN4, C1orf198, NDUFB2, CPSF1, LSP1, IP6K2, SIX6, PYCARD, ARSK, HIVEP1, NIPBL, HERC1, PRKDC, DMXL2, PNISR, PTPRB, NFKB2, SETD1A,
CENPF, SIK3, H4C4, QRICH1, SV2A, BRD2, TDRD3, RBBP8, BZW2, AP3B2, SALL2, RAD50, PEBP1, STX6, ATXN7L3, AFF4, DLST, SIRPG, CRYBG1, ENTPD5, MRE11, BLVRA, CD1D, CKAP5, KIF2C,
SMN1, PRKAB2, ADD3, EIF5, ABRAXAS1, HIRIP3, H1-10, ALYREF, NUP93, NACA, PPIL4, ARFIP1, EIF2B4, ECT2, BCL9, EPS15, SLC5A10, CNNM3, ARHGAP9, SLC26A6, MIER1, FNBP4, AAGAB, H4C15, HNRNPK,
CDKN2AIP, BLTP2, CACYBP, CEP170, TAF3, AHNAK, CKS1B, RBM12, HRNR, SOS1, ATG7, TAOK1, LPXN, RNF8, RNF213, RCC2, RAP1GAP, ATP11B, BRAT1, RBM15B, DEPDC1B, SNIP1, PPP1R13L, MLLT10, THUMPD1,
TESPA1, SNX16, RNF139, MYBL2, OSBPL8, TFPT, MCM4, CSPP1, PAK4, DYNC1LI1, MDC1, GCFC2, ARAP1, PPP4R2, RNF34, CD14, MTCL1, IGSF8, ATP5ME, MYBBP1A, TBC1D22A, KIF21B, HIPK1, P2RY11, EIF3D,
PRKAR1B, R3HDM2, MED14, NFIA, SENP3, ETV3, LEO1, MTA1, DDB2, LARP4, SETMAR, PLCG1, ARPC1A, PANK2, PRAG1, DBNL, METTL3, DNAJA2, C2CD2L, ELF2, PABPN1, PHF3, NUP214, CLUH, GAPDH,
KRI1, RRP12, PPIA, MBP, ITPRID2, CHD9, SMARCE1, GTF3C5, BAZ1B, PCF11, PWP1, FUS, ABHD17A, KNL1, STAT1, ARHGAP32, FADD, HDAC2, CD33, OTUD4, CAP1, REV3L, SNRNP200, KIF2A, TACC3,
SIGLEC14, FBXO4, GTF3C4, DYNC1I1, HCFC1, SPAG9, SNAPC4, ARHGAP39, CLN3, CCDC86, PON3, SPATA2, SLC4A1AP, FOXN3, SLAMF6, NCAPG, PLSCR1, RBMX, TBC1D15, SEMA4D, NUP50, PLXNB1, STK38, MPHOSPH8, ST6GAL1,
CSTF2, ANKS1A, STAT5B, FAM169A, GPSM1, CTCF, SUPT7L, RNF14, ELMO1, PDCD11, PRRC2A, SH3KBP1, H3C14, PFKP, ARID3B, SGPL1, DCP1A, RIOK2, NDRG1, THY1, SCARB1, ANAPC1, HSPA8, ARHGAP25, CYBRD1,
PPP1R35, NUP153, COG3, ADAMTS18, PPFIA3, R3HDM1, RUNX1T1, BAZ1A, FOXO3, MARCKSL1, RPS17, NAP1L4, CCDC9, MAPK3, ATP7A, PKM, LPP, TLE3, BCCIP, TANC2, HSDL1, PAXBP1, NOC2L, PHLDB2, OBI1,
PRKAB1, NIBAN2, RETREG2, NUP133, TEX2, ANAPC2, ARHGAP35, GTF2F1, GAS2L1, RPL14, C1orf174, AMPD2, DOCK7, PSMC1, CLASP2, PAPOLA, PXN, IQCE, PPP6R1, CRTC1, ITGA4, ACOT13, RBM7, DCLRE1C, PRKAR1A,
MICAL3, TASOR, ITGB7, FXR1, TLE1, POMP, AKAP11, P2RX5, STAM2, SULT4A1, GGT1, DPH2, SH3BGRL3, LAX1, EIF2B5, PCNT, SMG1, NEK4, PTPRF, PPID, DIP2B, KMT2A, LPIN1, RPS6KB1, EMB,
RNF113A, EAF2, TLR1, SRSF11, BRD1, ARID4A, NASP, SETD2, GAB2, ACBD3, HSPA14, FAM8A1, FCHO1, CD226, CLPX, HEATR6, PANK1, TLK1, SCRIB, GTSE1, LY6E, PTPRU, SIK2, PARD6A, BYSL,
CAPN7, CCDC137, STXBP3, ICE1, NFATC4, ABLIM1, SRP72, FAM13A, RADIL, LAMTOR1, APEH, HDAC9, MGA, DNAJC1, ADD1, GLE1, IQGAP2, DBF4, MYEF2, FLI1, BAP1, RBMS2, DSN1, INPP5F, PHRF1,
RNF4, CNOT2, SNORA29, MAST3, RBM4, HEBP2, CHD7, RPL22L1, FUBP1, MFSD6, RB1, AKT2, MCL1, TBC1D5, PPFIA1, LRWD1, ABL1, MAP7D1, RSBN1L, CDC23, BMP2K, NUMA1, SH3BP1, DENND1B, EIF3J,
TARDBP, NUP62, STRN3, IFT140, PSMA3, H4C8, EI24, DNAJC2, PRR12, FUBP3, SLC1A4, CLINT1, RNH1, IRS1, KIDINS220, MANF, MCRS1, RIC8B, LCK, LMTK2, CALM1, FAM114A2, TM9SF3, HMGXB4, REPS1,
SIMC1, BTN2A1, RMDN3, STK17B, RALY, SRPX2, FKBP1A, CGN, STIM1, LMBR1, CD1B, RAD54L2, NPM1, STK11IP, CDC25B, GIGYF2, PALLD, ATG4B, EIF5B, ERI1, RPL15, DHX34, SEPTIN9, EGR1, RICTOR,
GPS1, KHDRBS1, CBX8, APBB1IP, SSX2IP, PRG2, PRKAA1, SNRPA1, CCND3, RBBP4, CCNYL1, PASK, FLOT1, CTTN, NOP58, CDK17, CLN6, PHF6, MTSS2, RBMXL1, EPB41L5, RALGAPA1, PDE7B, JPT1, OGA,
DYNC1I2, CHEK1, SNAPIN, PRNP, MLX, H4C12, BRSK2, CANX, RB1CC1, PSEN1, MAP1S, HDAC10, HBS1L, RIC8A, GMIP, PPAN-P2RY11, SRSF2, TDP1, AKAP9, SIPA1L3, AGAP2, MYO18A, CLK3, ARHGAP4, DDX21,
SMARCA2, SIRT3, SPC24, GRIK3, MAP3K7, DTL, TCF3, PHF12, BARD1, NHERF1, CTDSPL2, FUNDC2, CD3D, DDX24, DHCR7, MEX3B, FUNDC1, MAP3K3, ITCH, EFHD2, SSU72, ARHGAP30, MMACHC, PLCG2, RPS7,
PMPCB, EHD1, EMSY, MEN1, HECA, NCOR2, HECTD4, STK39, SPATS2, DDI2, SMG7, NCOA5, CHD4, RACGAP1, CD247, PROM2, HPS4, NCOA3, RAP1GAP2, NSMCE2, DDX59, IPO5, CEP41, CNKSR2, DENND4C,
TET1, LDHB, SON, ASMTL, GTPBP4, ENGASE, PAK2, NCOA7, HDAC4, BCL3, CHERP, RABEP1, L3MBTL3, CCT8, ETV6, LEMD3, CEP72, ABCC4, NKTR, OXSR1, PSMD1, MIDEAS, ALKBH5, RCSD1, PDS5B,
PDPK1, SP100, PPP6R2, SIVA1, ARHGAP11A, PIK3C2A, CCNL1, FOXJ2, HNRNPU, PCBP1, H1-5, MLH1, TIMELESS, ENO1, STRIP1, CSNK1D, OGFR, GRB2, RPS6KB2, EDC3, TBC1D10C, RERE, GRIPAP1, EME1, CCNL2,
PINX1, B4GALT2, NOL8, PURB, TLR9, ANKRD13D, KMT2B, JAM3, DMAP1, GRIK1, RBM17, AKAP13, BABAM1, MAT2B, NACC1, NUP188, DHX32, NEO1, LIPE, ATP2A3, EIF3G, EEF1D, NFE2L2, STPG1, PRKACA,
SMNDC1, MEPCE, TAF4, TBC1D22B, ESYT2, MAP3K10, PDE11A, RABL6, CBLL1, DNAAF2, RNF20, PSRC1, RETREG3, DPF2, GMPS, PARP1, ITSN1, KHSRP, KLF12, CHD8, ATRX, MAP9, NOP56, H4C1, CPD,
SOCS1, KTI12, GAPVD1, SLC9A1, HNRNPDL, TFE3, PDIA3, MAVS, SLC4A2, CIRSR, LRCH4, SAMD1, HPGD, NOC3L, PAGR1, NPHP3, CLSPN, CSTF3, GYS1, SPAG5, GRAMD1A, NFIC, RANBP3, SCN8A, FANCE,
DAXX, PHC3, RFFL, PPFIBP1, RAD9A, BATF3, GBP1, ABL2, SRCAP, PLEKHA1, STRN4, CDS2, NECTIN1, ATXN2, DLG1, NCSTN, DCP1B, MYADM, METTL2B, MED1, TET2, GPSM3, NEK7, SAP30L, EZH2,
TSLIG2, NOLC1, HHEX, BRAF, BTN3A2, KIF1B, SVIL, IPO8, CD1C, CHD1, SASH3, CLTC, DESI2, CENPU, FNIP2, BCOR, LARP1B, MAP3K4, ADAM10, BBX, C9orf78, CDK11A, POP1, CDC16, RASAL3,
KDM3B, RALGAPB, KIRREL1, PML, DHX30, STIL, LIMA1, LAS1L, DBN1, SRPK1, CTU2, RRM2, ELAVL1, THRAP3, EPN1, CLASP1, SERINC1, HTATSF1, GAK, RAET1G, HIRA, POM121, ARMCX3, PFKFB2, KDM5A,
TBCB, AGTPBP1, KDM2A, EML3, BRME1, ARFGAP1, SUV39H1, BAG4, CUL4B, BICD2, CCDC28B, RCOR1, AHCTF1, HTT, KCNH2, BLM, PPFIBP2, IKZF2, IVNS1ABP, CD5, GTF2B, MTUS1, LAMA5, CTR9, ACD,
STT3B, ELF1, EAPP, PTPN4, MAP3K2, FMNL1, EPOR, LARP1, PPIP5K2, HMGCS1, MICALL1, FRYL, SLBP, TEC, PATL1, POLR2A, G3BP1, RNF208, PGK2, BIN2, ASXL1, LRCH3, DOK2, INO80B, ACBD5,
COPA, NUP160, PDZD8, DYNC1H1, ITGA2B, GCN1, BRD8, P2RY8, NOP2, TERF2, RBM8A, DKC1, PHTF1, ELK1, CALM3, FOXK1, SNAPC5, H4C16, SNRK, TIAM1, MAP7D3, HCLS1, GOLGB1, TICRR, MBD3,
NCAPH2, H3C15, PPAN, SMC1A, MTREX, PFN1, PDZD7, LIG3, HDLBP, CDC42EP4, MCM2, C2CD5, EXOC4, NUFIP2, DCAF5, GIT2, ITGB1, EIF4G2, HEXIM1, EXOSC2, NUP35, NFKB1, H3-3A, PUM1, DIAPH1,
FKBP15, KRT1, SMARCC1, GUK1, MYNN, NOP14, LAIR1, PPP1R2, MYH10, PPM1G, MRTFB, APBB2, RGS14, BORA, JMJD1C, KSR1, GALNT5, NOL9, NUCKS1, CASKIN2, CXCL8, ABRAXAS2, SQSTM1, MACROH2A1, DDX51,
TAMALIN, PER1, ICAM1, PHF23, H3C13, ADARB1, PAX2, MAP4K4, PARD3, ANTXR1, TAB1, PEX1, EIF4EBP2, SYTL1, SP110, HERC2, OIP5, INSR, SRRT, C1orf35, RASGRP4, IGKV5-2, CRTC2, MICAL1, EDC4,
PPP1R12A, MUS81, CHMP3, CD96, BCL7C, CBX5, RBL2, LGALS1, SIN3A, CLASRP, PAK1, GRK6, TFR2, SLC2A1, RAPGEF1, PI4KB, BUD13, BAZ2A, SIRT1, AIDA, SYMPK, MYO9B, GIMAP5, MRPS16, ASXL2,
DOCK10, EP400, ADA, SPICE1, AKAP1, CPSF4, ANTXR2, SND1, MBD1, CAD, RPL37, SLC7A6OS, ARID1B, DMTN, MRGBP, CWF19L2, E2F1, HMGN1, AATF, EIF4EBP1, NUMB, DLX4, PPIG, FXR2, MATK,
TAL1, RPTOR, CRTC3, EPS15L1, ITGAE, BOD1L1, BIRC2, SEC31A, CALM2, CABLES2, FLVCR1, DVL2, NBAS, PAICS, SHKBP1, SF1, CEP76, CIZ1, MPHOSPH9, H4C14, CLEC4E, EXOC1, RBM15, TLK2, CD82,
NDUFAB1, BAD, SUGP2, TLE2, ARVCF, MSN, TMEM131L, ANKS6, PLCL2, HMBOX1, LRBA, CHAF1B, CCDC88C, EIF2AK2, TBC1D12, BCL2L11, SAP30, CREBBP, RBM27, PTPN11, IL27RA, SAP30BP, PDCD5, ATAD2, MIA3,
SLA, NELFB, DDX41, ARFGAP3, IL2RG, MLLT6, GPI, RAB3IP, RPS2, LSAMP, PAPOLG, PCM1, SSB, APC, KPNA1, PTPRS, PLEKHA5, POLR1A, DOCK2, KDM2B, SYDE2, MKNK2, KDM5C, SPTBN1, SYK,
GOLGA8B, ADAR, CHMP7, ERBIN, PRIMPOL, GINS2, TCF12, KAT6A, KANSL3, MAPK14, NPTN, SFR1, ODF2, PRDM10, CDK12, GRSF1, RPP38, SLC39A3, RPS6KA5, ADNP, RPP30, GSDME, HSD17B4, CLDND1, CHAMP1,
PRKAR2B, ESYT1, SKA3, DOCK5, PDIA6, PRRC2B, FAF1, NCK2, STX7, ARHGEF6, RNASE2, CORO1A, INPP4A, H4C11, GRB10, FBXO38, ANXA6, PACSIN3, FAM234B, RANBP2, KDM4B, RPRD2, CACNA1I, ELK4, GTF3C2,
EOMES, SAMD4B, PKN2, DNAJC21, KAT7, PRKCA, BPIFB6, SLAIN2, ATRIP, SENP7, MGAT1, SMARCA5, KCTD12, STXBP5, PHF2, DOT1L, CAMK2D, POU3F2, KAT5, SCD, BCAS3, RRN3, DCAF8, RSL1D1, GBF1,
LCP1, SLC25A6, KDM1A, PPP4R3A, ACIN1, BUB1, LRRC47, MMP17, CXXC5, CUX2, BRCA1, ITGAL, SLK, GORASP2, ELP3, ITPKB, ANKHD1, FBXW9, CDCA3, RNF214, GOLGA4, PANK4, H3-3B, SNTB1, PIK3R1,
LEF1, HELB, ANAPC5, CCDC88B, BRPF1, NR2C2, NCBP1, LMNB2, MPC1, INCENP, PACS1, CIRBP, SMC3, SYNJ2, H4C9, LZTS1, ISL2, NEK9, FNIP1, SSBP1, N4BP2, MYC, OSBP, VIRMA, CDK1,
NCKIPSD, SUN2, PTPN13, NUCB2, RIF1, ARHGAP22, PDS5A, FRMPD4, SAFB, PRPF6, CDCA5, WASHC2C, ATP1A1, TAF15, GNL1, NOA1, OSBPL3, SLC6A6, ENPP1, SCAMP3, FKBP10, EIF3B, RANBP10, LRFN1, SLC7A1,
EVL, ARID4B, GOPC, ITGB3, MDP1, LUC7L3, PRKCD, EIF2S3, RAF1, TBC1D4, RSPO4, ATP5F1A, RPS6KA3, H4C13, LRRFIP1, BRD3, TBC1D9B, EIF4ENIF1, FBRSL1, SIPA1L1, NCAPD2, PDLIM2, PAX5, CLIP1, DYRK1A,
SLC35F2, CDK13, GSK3A, MBD2, CBFA2T3, IRF2BP1, GYPC, SLC38A2, GRAP2, H4C6, SRSF10, EMD, BCL11A, EIF6, RAD21, SNX17, ATF7IP, STK3, DNAJC17, INF2, TFEC, PTGES3, PTPRC, ANKLE2, CSNK1G2,
GIT1, PSD4, CHTF18, FOXK2, NEDD1, ANLN, ABHD17AP1, CTIF, PGM1, CCT3, EIF3F, SLX4, BRIP1, GLCCI1, PHF8, MYDGF, KHDC4, ENC1, STMN1, PPME1, NFIX, CKAP2, PTPN18, MAP2K2, TCOF1,
POC5, ARHGAP17, SYNJ1, STARD3NL, INTS10, TAF9B, TAF7, HNRNPD, SETBP1, ARHGEF26, CDCA2, RING1, TAF9, SSH2, GLMN, FGF16, FGD3, PTPRCAP, SELL, APBA1, EEF2K, GSK3B, SYNE1, ARHGEF11, SMARCA4,
STAU2, CR2, JADE1, ATF2, LIN9, LASP1, CD83, ACAP2, PHF10, GPATCH2, ADGRE5, TAPT1, SSBP3, PHF14, BCL2L2, PPP1R9B, KMT5C, MAP4K2, PCIF1, LCP2, SRRM1, ARMC1, NRDC, NUP205, PRPF31,
PTPN23, SMG9, MIOS, PGM3, MARF1, SIRT2, SF3A3, IWS1, MDN1, MKI67, AFF1, MTMR9, GAS7, PJA1, GZMH, RBBP6, NCK1, CDK5RAP2, GTF3C3, PPP1R18, PNN, CBFA2T2, SPRY2, ITGAV, RNF168,
TJP3, BAG6, CDK7, ICE2, ATF4, CDC27, MECP2, MELK, EIF4G3, MED13L, CPSF7, PI4K2A, BNIP2, NUCLEOLIN, ING5, RBM25, FAM234A, SLC44A2, KANSL1, CCDC6, LNPK, GMEB2, SMAD2, VSIR, DTNBP1,
RPL26L1, CD2AP, MAPK6, ASPM, FNBP1, FLNB, HDGF, LIN37, SMG6, LIG1, PRKCI, EPB41, PRKD2, SMC4, NET1, DUS3L, HP1BP3, HNRNPA2B1, MORC2, SIPA1L2, DOCK4, SMARCC2, PLEKHA7, NRBP1, MCM3,
ARHGEF12, NEDD9, LYAR, EHMT2, RFC1, GNL3, DAGLB, CUX1, MLKL, FZR1, MED4, FARP2, ATP11C, NTRK1, PLEC, RBM6, TAF1, HDC, LARP7, SMC5, GTF2I, TENT2, ATL2, JADE3, HLA-E,
GGA2, GOLGA5, MORC3, SLC39A6, CTNNA1, RFTN1, RSF1, SMTN, HAUS6, PRPSAP2, KIF21A, MYO18B, CD109, RANGAP1, NLRP1, LRRFIP2, STX10, VPS50, GCH1, FRAS1, TBC1D2B, GTF3C1, PRCC, CSTF2T, GPBP1L1,
TGM3, LNPEP, PUM2, SETD1B, CNOT4, SCAP, ARHGEF1, MZT2B, ARID1A, TENM4, ATXN2L, KIF1C, POGZ, ARAF, CIC, DNTTIP2, LY9, DIDO1, MTMR2, NDUFS3, RUBCN, COIL, HMGN3, PRKAR2A, SACS,
H4C5, HAUS1, APOBR, PIK3R2, DCTN2, PXK, PWP2, RPS6KC1, EIF4H, STK10, NUP98, CEBPZ, NFU1, CTNNB1, RAPGEF2, SP3, RAI1, IFNAR1, NMD3, RPL17, CD3G, NUP210, CDT1, CDC5L, NKAP,
BTN3A3, HSPA4, MED13, FRA10AC1, BET1L, MADD, NFRKB, RRP9, NBEAL2, RIPK1, HNRNPUL1, CD3E, ICAM2, EIF4B, PLXNA1, PJA2, SNX1, AMBRA1, SEPTIN5, SSBP2, JAK3, AAK1, ANKRD27, MIER3, RAB1A,
MATR3, HDAC1, OSTM1, CSNK1E, SYNRG, CDK2, HPS5, KLF16, RAD23A, TFG, SPAST, ICAM5, FAM171A2, SF3A1, SLC3A2, POLA1, PSIP1, SESN1, DOK1, MAP3K12, ITK, GTPBP1, CD207, C1QBP, FOS,
GATA3, SORT1, CHD3, SNRNP70, NDC1, SRC, NELFA, PRP4K, NCAPD3, MPO, BRD9, PPP2R5E, MAP1A, PGRMC1, ARHGAP12, RAB3GAP1, RRP1B, EVI2B, EXOSC9, AMPD3, TAF6, FYB1, DNPH1, STK26, ARFGAP2,
MYSM1, TFRC, BRF1, NCAPH, CCAR2, ITGA2, MDM2, SART1, PI4K2B, RGCC, LSM14A, NAB2, TAGLN2, HDAC7, COG6, G3BP2, RPS3, RALBP1, HNRNPA3, HACD3, STRN, AP1AR, OXR1, PRKCQ, PDE12,
CDK6, PKP4, AKIRIN2, EIF3A, CEP250, SHC1, RC3H2, DENR, NEDD4, FAM76B, MPP2, EGR2, CDR2, TLN1, FEN1, NEMF, CCNT2, POLR1G, CHMP5, SEPTIN2, NRAS, ICAM3, RAVER1, LIMD1, NCOR1,
PELO, INO80, NLK, PARG, FRY, LAT, PRPF38A, SSR1, POLA2, MINK1, BIN1, DNMT1, CASP8AP2, PHKA1, CEP55, DDX20, PPM1A, SIT1, PSMC4, IL4R, RANBP1, BCAR3, CCDC14, RRP8, ARHGAP15,
NAGK, GSDMD, MCM7, SRFBP1, TBC1D25, SLC22A5, MAP4K1, PRDX4, PCBP2, IGF2BP3, MAP3K11, CBL, PDAP1
